# PAX5 (paired box 5)

Organism: Homo sapiens
Source: ChEA3, GTEx co-expression library
Content: the 300 genes whose expression follows the factor's most closely across GTEx samples

Co-expressed genes (298):
TNFRSF13B, POU2AF1, STAP1, WDFY4, CLEC17A, BTLA, IRF4, SLAMF1, IKZF3, LINC00996, CLECL1, TLR10, FCRLA, TLR7, P2RY10, SLAMF7, FCER2, CD79A, BFSP2, CD70, MIR155HG, TNFRSF13C, EBI3, OAS2, MCOLN2,
PLEKHG7, LINC01215, IL21R, PNOC, CD80, CCR6, SPN, TNF, LY75, GLYATL1B, CD48, NUP210, ZC3H12D, SPIB, TNFRSF8, XXYLT1-AS2, MIR3142HG, TNFSF11, TCL1A, MCM2, MAP4K1, MS4A1, PLCG2, LTA, CD40,
LINC00158, GPR15, SEMA7A, LINC01307, LPXN, TNFRSF17, FCRL5, HLA-DQA1, POU2F2, CSTF3-DT, BLNK, LGALS14, CD226, TNFSF9, LINC01694, FAM111B, IRF8, ITGA4, ATAD5, TMEM156, GPR55, IRF5, IFIH1, TMSB4X, EED,
ZNF878, CLEC2D, PIK3CD-AS2, MIR5195, SCIMP, BCAS4, NFKBIE, RUMY4, CCR8, IL23R, CCR7, GCSAM, IFNA2, SP140, SCARNA9, MYBL2, EAF2, BTK, CLNK, LINC02539, CD27, TMEM131L, LINC01056, TRAF1, ZNF318,
HLA-DOA, IL9R, SLAMF6, SIT1, LINC01732, RUMY2, MCM5, RHOH, HMHB1, IFI44L, MIR3681HG, FAM30A, RAD54B, IRAG2, SEPTIN6, TMEM277P, AICDA, TTF2, PIF1, MKI67, BLK, STAT1, NEUROG2, ZNF724, TSPAN33,
ESCO2, WNT10A, LINC00426, BORA, RFX5, NCAPD2, CD22, E2F7, CNR2, FCMR, ZCCHC7, OR2T3, P2RY8, OAS3, LINC01684, IL4I1, DOCK2, EML2-AS1, LINC01480, HMSD, OR2G6, APOBEC3H, CENPM, BRCA2, PIM2,
IFNG-AS1, HLA-DRA, HELLS, BFSP2-AS1, IKZF2, XRCC2, RRM2, LINC01749, POLQ, LRP8-DT, LINC01572, DEPDC1B, CR2, ENTPD1, DLGAP4-AS1, TMPO, FCRL4, APOBEC3G, ITGB7, LINC01258, BIRC3, SAILR, PMAIP1, TYMS, ANGPTL6,
SGO1, HVCN1, RUFY4, OSTN-AS1, GPR174, ANKRD33B, RAD51AP1, GRAP, PCNA, RFC3, MTFR2, RFX3-DT, NUSAP1, EIF2AK2, MND1, EDEM1, MCM3, APELA, KCNQ5-IT1, LINC01058, NCOA3, CD180, MYO1G, HMX3, CCDC26,
AURKB, RUMY1, CD79B, FAM215A, NAPSB, DTL, MIXL1, WDHD1, UBL7-DT, AP1S3, USP18, ORC1, OR6S1, TEC, B3GNT2, APOBEC3F, MX1, HLA-DPB2, CD19, PARP15, CCNI2, CEPT1, TIFA, ADGRG5, VASH2,
TLK1, ORC6, TEX9, EME1, TRAF3, GINS4, TOPBP1, ZGRF1, GAPDH, HLA-DOB, PARP1, NIN, SNX25, PSMB9, MAD2L1, SH3KBP1, TNFAIP8, LMNB1, PI4K2B, APOBEC3D, HLA-DQB1, STIL, FBXO5, RHEBL1, MOB1A,
CENPK, HMGB2, FANCD2, PRAMENP, BUB1, CENPH, OGFRP1, ALG10, EXO1, CD52, FIRRE, GNGT2, STK4, FEN1, UBR5, ENO1, CDC42SE2, CIITA, RNGTT, RNU5A-1, SLX4IP, SASS6, ZNF695, GINS2, SIDT1,
WDR76, KNTC1, KIFC1, VRK1, LILRB1, PTPN6, HMX2, CD74, UBE2J1, NEK6, PGBD4, PTPN22, APOBEC3C, VOPP1, ADGRF3, DNA2, PGK1, PRIM1, HLA-DPA1, PAICS, CDT1, PCLAF, LACTB2-AS1
